Organism: Homo sapiens
Source: MSigDB 2026.2.Hs, GO biological process

Members (69):
- MEF2C (myocyte enhancer factor 2C)
- BMP10 (bone morphogenetic protein 10)
- DUSP6 (dual specificity phosphatase 6)
- MIR19A (microRNA 19a)
- TBX20 (T-box transcription factor 20)
- YY1 (YY1 transcription factor)
- PPARA (peroxisome proliferator activated receptor alpha)
- SLC6A4 (solute carrier family 6 member 4)
- WT1 (WT1 transcription factor)
- NRG1 (neuregulin 1)
- CDK1 (cyclin dependent kinase 1)
- FGF2 (fibroblast growth factor 2)
- KCNK2 (potassium two pore domain channel subfamily K member 2)
- MIR222 (microRNA 222)
- RBPJ (recombination signal binding protein for immunoglobulin kappa J region)
- RGS4 (regulator of G protein signaling 4)
- EDN1 (endothelin 1)
- PAK1 (p21 (RAC1) activated kinase 1)
- MIR590 (microRNA 590)
- RUNX1 (RUNX family transcription factor 1)
- IGF2 (insulin like growth factor 2)
- RBP4 (retinol binding protein 4)
- FGFR2 (fibroblast growth factor receptor 2)
- PTEN (phosphatase and tensin homolog)
- NOTCH1 (notch receptor 1)
- WWC2 (WW and C2 domain containing 2)
- CCNB1 (cyclin B1)
- BMPR1A (bone morphogenetic protein receptor type 1A)
- TBX5 (T-box transcription factor 5)
- LATS1 (large tumor suppressor kinase 1)
- SMO (smoothened, frizzled class receptor)
- MIR208A (microRNA 208a)
- VGLL4 (vestigial like family member 4)
- ERBB4 (erb-b2 receptor tyrosine kinase 4)
- RGS2 (regulator of G protein signaling 2)
- MIR200B (microRNA 200b)
- MIR199B (microRNA 199b)
- PIM1 (Pim-1 proto-oncogene, serine/threonine kinase)
- TBX2 (T-box transcription factor 2)
- NOG (noggin)
- MIR19B1 (microRNA 19b-1)
- ACACB (acetyl-CoA carboxylase beta)
- YAP1 (Yes1 associated transcriptional regulator)
- MIR509-1 (microRNA 509-1)
- SOD1 (superoxide dismutase 1)
- MIR204 (microRNA 204)
- TGFBR1 (transforming growth factor beta receptor 1)
- GLI1 (GLI family zinc finger 1)
- TGFBR3 (transforming growth factor beta receptor 3)
- GSK3A (glycogen synthase kinase 3 alpha)
- TP73 (tumor protein p73)
- FOXP1 (forkhead box P1)
- WWC3 (WWC family member 3)
- PROX1 (prospero homeobox 1)
- MIR25 (microRNA 25)
- MIR199A1 (microRNA 199a-1)
- G6PD (glucose-6-phosphate dehydrogenase)
- CAV3 (caveolin 3)
- MIR1-1 (microRNA 1-1)
- MIR548C (microRNA 548c)
- BASP1 (brain abundant membrane attached signal protein 1)
- MIR873 (microRNA 873)
- IGF1 (insulin like growth factor 1)
- TOMM70 (translocase of outer mitochondrial membrane 70)
- LATS2 (large tumor suppressor kinase 2)
- WWC1 (WW and C2 domain containing 1)
- CTDP1 (CTD phosphatase 1)
- ZFPM2 (zinc finger protein, FOG family member 2)
- AKAP6 (A-kinase anchoring protein 6)

Gene list: GOBP_REGULATION_OF_ORGAN_GROWTH
regulation of organ growth
Exact source: GO:0046620
